# Mineralocorticoid Excess Syndrome, Apparent

Organism: Homo sapiens
Source: DisGeNET, all sources
Class: Disease or Syndrome

Score 0.3 or more (1):
HSD11B2

Score below 0.1, mostly text-mined (7):
- REN (renin)
- CFTR (CF transmembrane conductance regulator)
- SLC26A3 (solute carrier family 26 member 3)
- HSD11B1 (hydroxysteroid 11-beta dehydrogenase 1)
- NR3C2 (nuclear receptor subfamily 3 group C member 2)
- SLC26A4 (solute carrier family 26 member 4)
- KNSTRN (kinetochore localized astrin (SPAG5) binding protein)

UMLS: C0342488
